Trachea-tracheal Goblet Cell
Homo sapiens, Enrichr library Tabula Sapiens

Set type: marker genes of a cell type
Resource: https://tabula-sapiens-portal.ds.czbiohub.org/

Genes (100):
ACTG1, AGR2, ANXA1, ANXA2, AQP5, ATP1B1, B2M, BPIFA1, BPIFB1, CD55, CD63, CD9, CEACAM5, CEACAM6, COXFA4L3, CXCL1, CXCL17, EEF1A1, ELF3, FTH1, GAPDH, GSTP1, HLA-A, HLA-B, HLA-C,
KRT18, KRT19, KRT7, KRT8, LCN2, LGALS3, LYPD2, MT-ATP6, MT-CO1, MT-CO2, MT-CO3, MT-CYB, MT-ND1, MT-ND2, MT-ND3, MT-ND4, MT-ND5, MUC1, MUC5AC, MUC5B, MYL6, PIGR, PPDPF, PRDX1, PRSS23,
PTMA, RARRES1, RPL12, RPL13A, RPL18, RPL18A, RPL19, RPL28, RPL3, RPL34, RPL36, RPL37, RPL37A, RPL39, RPL41, RPL7A, RPL8, RPLP1, RPLP2, RPS11, RPS14, RPS16, RPS18, RPS19, RPS2,
RPS24, RPS27, RPS27A, RPS28, RPS29, RPS6, RPS8, S100A11, S100A6, S100A9, S100P, SCGB1A1, SCGB3A1, SERF2, SERPINB3, SLPI, TACSTD2, TFF3, TMSB10, TMSB4X, TPT1, TSPAN1, VMO1, WFDC2, XBP1
